# Herpes simiae (B virus)

Organism: Homo sapiens
Source: Enrichr library Rare Diseases AutoRIF Gene Lists
Set type: genes associated with a disease
Resource: https://amp.pharm.mssm.edu/geneshot/

Genes (25):
- C2 (complement C2)
- C3 (complement C3)
- C7 (complement C7)
- CCL3 (C-C motif chemokine ligand 3)
- CCR5 (C-C motif chemokine receptor 5)
- CD28 (CD28 molecule)
- CD4 (CD4 molecule)
- CD40 (CD40 molecule)
- CPE (carboxypeptidase E)
- CXCR4 (C-X-C motif chemokine receptor 4)
- DERA (deoxyribose-phosphate aldolase)
- F9 (coagulation factor IX)
- GLA (galactosidase alpha)
- HLA-E (major histocompatibility complex, class I, E)
- HLA-G (major histocompatibility complex, class I, G)
- KIT (KIT proto-oncogene, receptor tyrosine kinase)
- KL (klotho)
- MAL (mal, T cell differentiation protein (MAL blood group))
- MIP (major intrinsic protein of lens fiber)
- NECTIN1 (nectin cell adhesion molecule 1)
- PILRA (paired immunoglobin like type 2 receptor alpha)
- REN (renin)
- RS1 (retinoschisin 1)
- TG (thyroglobulin)
- TNFRSF14 (TNF receptor superfamily member 14)
